# TG-100-115

Organism: Homo sapiens
Source: DSigDB
Evidence: kinase inhibitor profiling, Kinome Scan panel

Targets (35):
- PIK3CD (phosphatidylinositol-4,5-bisphosphate 3-kinase catalytic subunit delta): Kd 250.0 nM
- PRKD3 (protein kinase D3): Kd 900.0 nM
- CSNK1A1 (casein kinase 1 alpha 1): Kd 830.0 nM
- MKNK1 (MAPK interacting serine/threonine kinase 1): Kd 880.0 nM
- TRPM6 (transient receptor potential cation channel subfamily M member 6): Kd 7.9 nM
- RPS6KA6 (ribosomal protein S6 kinase A6): Kd 970.0 nM
- PIK3C2B (phosphatidylinositol-4-phosphate 3-kinase catalytic subunit type 2 beta): Kd 7.3 nM
- CLK2 (CDC like kinase 2): Kd 43.0 nM
- JAK1 (Janus kinase 1): Kd 690.0 nM
- PIK3CA (phosphatidylinositol-4,5-bisphosphate 3-kinase catalytic subunit alpha): Kd 150.0 nM; Kd 300.0 nM; Kd 59.0 nM; Kd 83.0 nM
- RIPK4 (receptor interacting serine/threonine kinase 4): Kd 97.0 nM
- PIP4K2C (phosphatidylinositol-5-phosphate 4-kinase type 2 gamma): Kd 530.0 nM
- CLK4 (CDC like kinase 4): Kd 130.0 nM
- ABL1 (ABL proto-oncogene 1, non-receptor tyrosine kinase): Kd 890.0 nM
- PIK3C2G (phosphatidylinositol-4-phosphate 3-kinase catalytic subunit type 2 gamma): Kd 3.2 nM
- PIK3CG (phosphatidylinositol-4,5-bisphosphate 3-kinase catalytic subunit gamma): Kd 5.3 nM
- CLK1 (CDC like kinase 1): Kd 140.0 nM
- TYK2 (tyrosine kinase 2): Kd 770.0 nM
- MKNK2 (MAPK interacting serine/threonine kinase 2): Kd 720.0 nM
- RPS6KA1 (ribosomal protein S6 kinase A1): Kd 220.0 nM
- RIPK2 (receptor interacting serine/threonine kinase 2): Kd 500.0 nM
- MTOR (mechanistic target of rapamycin kinase): Kd 620.0 nM
- BRSK1 (BR serine/threonine kinase 1): Kd 730.0 nM
- PIP5K1C (phosphatidylinositol-4-phosphate 5-kinase type 1 gamma): Kd 310.0 nM
- PI4KB (phosphatidylinositol 4-kinase beta): Kd 430.0 nM
- STK16 (serine/threonine kinase 16): Kd 540.0 nM
- PIK3CB (phosphatidylinositol-4,5-bisphosphate 3-kinase catalytic subunit beta): Kd 80.0 nM
- AAK1 (AP2 associated kinase 1): Kd 870.0 nM
- BMP2K (BMP2 inducible kinase): Kd 640.0 nM
- DYRK1A (dual specificity tyrosine phosphorylation regulated kinase 1A): Kd 670.0 nM
- COQ8A (coenzyme Q8A): Kd 94.0 nM
- TAOK1 (TAO kinase 1): Kd 480.0 nM
- DYRK1B (dual specificity tyrosine phosphorylation regulated kinase 1B): Kd 730.0 nM
- EGFR (epidermal growth factor receptor): Kd 800.0 nM
- ERBB2 (erb-b2 receptor tyrosine kinase 2): Kd 440.0 nM
